Set: Neoplasm Metastasis (part 1 of 2)
Species: Homo sapiens
Database: Harmonizome dataset DisGeNET Gene-Phenotype Associations
Link: https://www.disgenet.org/browser/0/1/0/C0027627
Set type: phenotype
Association: gene-phenotype associations curated from genetic association studies
Measurement: genetic association by data aggregation from genome-wide association and other genetic association studies

Genes (5495):
A1CF A2M AADAC AAMP ABAT ABCA1 ABCA4 ABCA6 ABCA8 ABCB1 ABCB4 ABCB5 ABCB6 ABCC1 ABCC10 ABCC3 ABCC4 ABCC5 ABCC8 ABCE1 ABCG1 ABCG2 ABHD11 ABHD14B ABHD5
ABI1 ABI2 ABI3 ABI3BP ABL1 ABO ACACA ACACB ACADS ACAN ACAT1 ACCS ACE ACE2 ACKR1 ACKR2 ACKR3 ACKR4 ACLY ACO2 ACOT12 ACOT7 ACOT8 ACP3 ACP5
ACR ACSM3 ACSS2 ACTA1 ACTA2 ACTB ACTBL2 ACTG1 ACTG2 ACTL6A ACTL8 ACTN4 ACTR1B ACTR2 ACTR3 ACTRT1 ACVR1 ACVR1C ACVR2A ADA ADAM10 ADAM12 ADAM15 ADAM17 ADAM19
ADAM21 ADAM23 ADAM28 ADAM29 ADAM8 ADAM9 ADAMDEC1 ADAMTS1 ADAMTS13 ADAMTS18 ADAMTS2 ADAMTS5 ADAMTS6 ADAMTS8 ADAMTS9 ADAMTSL4 ADAR ADARB1 ADCY1 ADCY10 ADCY9 ADD3 ADGRB1 ADGRE2 ADGRE5
ADGRF3 ADGRF5 ADGRG1 ADGRG2 ADGRL3 ADH1A ADH1B ADI1 ADIPOQ ADIPOR1 ADM ADORA1 ADORA2B ADORA3 ADRA1A ADRA2B ADRB2 ADRM1 AEBP1 AFAP1 AFAP1L1 AFAP1L2 AFDN AFM AFP
AGAP2 AGER AGFG1 AGK AGO1 AGO2 AGR2 AGR3 AGRN AGT AGTR1 AGTR2 AHNAK AHNAK2 AHR AHSA1 AHSG AICDA AIF1 AIFM1 AIM2 AIMP1 AIMP2 AJAP1 AJUBA
AK4 AK6 AKAP10 AKAP12 AKAP13 AKAP4 AKAP9 AKIP1 AKIRIN2 AKR1A1 AKR1B1 AKR1B10 AKR1C1 AKR1C2 AKR1C3 AKT1 AKT2 AKT3 ALB ALCAM ALDH18A1 ALDH1A1 ALDH1A2 ALDH1A3 ALDH1L2
ALDH3A1 ALDH6A1 ALDH7A1 ALDOA ALG2 ALK ALKBH1 ALKBH3 ALKBH5 ALOX12 ALOX15 ALOX15B ALOX5 ALPI ALPK2 ALPL ALPP ALX1 ALX4 ALYREF AMACR AMBP AMBRA1 AMER1 AMFR
AMOT AMOTL1 AMOTL2 AMPD1 ANAPC1 ANAPC11 ANG ANGPT1 ANGPT2 ANGPT4 ANGPTL1 ANGPTL2 ANGPTL3 ANGPTL4 ANGPTL7 ANK2 ANKHD1 ANKRD1 ANKRD30A ANKRD36B ANKRD40CL ANKRD49 ANKRD6 ANLN ANO1
ANO9 ANOS1 ANP32B ANPEP ANTXR1 ANTXR2 ANXA1 ANXA10 ANXA11 ANXA13 ANXA2 ANXA2R ANXA3 ANXA4 ANXA5 ANXA6 ANXA7 ANXA8 ANXA9 AOC3 AP2A1 AP2B1 AP5Z1 APAF1 APBA3
APBB1IP APC APC2 APCDD1 APCS APELA APEX1 API5 APLN APLNR APLP1 APLP2 APMAP APOA1 APOBEC3A APOBEC3A_B APOBEC3B APOC3 APOE APOM APP APPL1 APRT AQP1 AQP3
AQP4 AQP5 AQP8 AR ARB2A AREG ARF1 ARF3 ARF4 ARF6 ARG1 ARHGAP1 ARHGAP10 ARHGAP11A ARHGAP15 ARHGAP17 ARHGAP18 ARHGAP22 ARHGAP24 ARHGAP25 ARHGAP29 ARHGAP32 ARHGAP35 ARHGAP44 ARHGAP5
ARHGAP6 ARHGDIA ARHGDIB ARHGEF11 ARHGEF19 ARHGEF2 ARHGEF25 ARHGEF28 ARHGEF39 ARHGEF4 ARHGEF5 ARHGEF7 ARHGEF9 ARID1A ARID3B ARID4A ARID4B ARL2BP ARL6IP1 ARL6IP5 ARLN ARMC9 ARMCX1 ARNT ARPC2
ARPC4 ARPC4-TTLL3 ARR3 ARRB1 ARRB2 ARRDC3 ARSA ARSF ART1 ART3 ARTN ASAH1 ASAP1 ASAP2 ASAP3 ASB3 ASCL2 ASF1A ASGR1 ASIC2 ASIP ASNS ASPA ASPH ASPM
ASPN ASPSCR1 ASRGL1 ASS1 ATAD2 ATAD3A ATAT1 ATE1 ATF1 ATF2 ATF3 ATF4 ATF6 ATF7IP ATG10 ATG12 ATG16L1 ATG4A ATG4B ATG5 ATG7 ATL1 ATM ATN1 ATOH1
ATP11A ATP1A1 ATP2B1 ATP2B4 ATP2C1 ATP2C2 ATP5F1B ATP5F1E ATP6V0C ATP6V1C1 ATP7A ATR ATRNL1 ATRX ATXN1 ATXN3 ATXN7 AUNIP AURKA AURKB AXIN1 AXIN2 AXL AZGP1 AZI2
AZIN1 AZIN2 B2M B3GALNT1 B3GAT1 B3GNT1 B3GNT6 B3GNT7 B4GALNT1 B4GALNT2 B4GALT3 BAAT BACE1 BACE2 BACH1 BAD BAG1 BAG2 BAG3 BAG6 BAK1 BAMBI BANF1 BANP BAP1
BARD1 BARX1 BARX2 BATF2 BATF3 BAX BAZ2A BBC3 BBS2 BCAM BCAP31 BCAR1 BCAR3 BCAT1 BCHE BCL10 BCL2 BCL2A1 BCL2L1 BCL2L10 BCL2L11 BCL2L12 BCL2L15 BCL2L2 BCL3
BCL6 BCL6B BCL9 BCL9L BCO1 BCORL1 BCR BDH2 BDKRB1 BDKRB2 BDNF BECN1 BEND3 BEST1 BFAR BGLAP BGN BHLHE22 BHLHE40 BHLHE41 BICRA BID BIK BIN1 BIRC2
BIRC3 BIRC5 BIRC6 BIRC7 BLACAT1 BLID BLM BLTP2 BMAL1 BMF BMI1 BMP1 BMP10 BMP2 BMP4 BMP5 BMP6 BMP7 BMPR1A BMPR2 BMS1 BMX BNIP3 BNIP3L BOK
BPIFA1 BPIFB1 BPTF BRAF BRCA1 BRCA2 BRCC3 BRD2 BRD4 BRD8 BRF2 BRI3BP BRIP1 BRMS1 BRMS1L BRS3 BSG BSND BST1 BST2 BTBD3 BTBD7 BTF3 BTG1 BTG2
BTG3 BTK BTRC BUB1 BUB1B BUD23 BUD31 BZW1 C10orf143 C10orf90 C16orf82 C1GALT1 C1QA C1QBP C1QL1 C1R C2CD5 C3 C5 C5AR1 CA1 CA12 CA13 CA2 CA3
CA9 CAB39 CABIN1 CACFD1 CACNA1A CACNA2D3 CACUL1 CACYBP CAD CADM1 CADM2 CADM4 CADPS CALB2 CALCA CALCR CALD1 CALM1 CALM2 CALM3 CALML3 CALR CALU CAMK2B CAMKK2
CAMKMT CAMLG CAMP CAMTA2 CANX CAP1 CAP2 CAPG CAPN1 CAPN2 CAPN3 CAPN9 CAPNS1 CAPRIN1 CAPS CARD10 CARM1 CARMIL3 CASC3 CASP1 CASP10 CASP3 CASP5 CASP6 CASP7
CASP8 CASP8AP2 CASP9 CASR CAST CASTOR1 CASZ1 CAT CAV1 CAVIN1 CAVIN2 CAVIN3 CBFA2T2 CBFA2T3 CBL CBLB CBLIF CBLL1 CBLL2 CBR1 CBR3 CBS CBX1 CBX2 CBX3
CBX4 CBX5 CBX7 CBX8 CCAR2 CCDC112 CCDC136 CCDC178 CCDC43 CCDC6 CCDC66 CCDC8 CCDC88A CCK CCKAR CCKBR CCL14 CCL15 CCL17 CCL18 CCL19 CCL2 CCL20 CCL21 CCL22
CCL25 CCL26 CCL27 CCL28 CCL3 CCL4 CCL4L1 CCL4L2 CCL5 CCL7 CCL8 CCN1 CCN2 CCN3 CCN4 CCN5 CCN6 CCNA1 CCNA2 CCNB1 CCNB2 CCND1 CCND2 CCNE1 CCNE2
CCNG1 CCNG2 CCNL2 CCNQ CCNY CCP110 CCR1 CCR10 CCR2 CCR4 CCR5 CCR6 CCR7 CCR9 CCT6A CCT8 CD14 CD151 CD163 CD164 CD177 CD19 CD1A CD1D CD2
CD200 CD200R1 CD209 CD22 CD226 CD24 CD248 CD274 CD276 CD28 CD2AP CD300A CD302 CD33 CD34 CD36 CD37 CD38 CD3D CD4 CD40 CD40LG CD44 CD46 CD47
CD55 CD58 CD59 CD5L CD6 CD63 CD68 CD69 CD70 CD74 CD80 CD81 CD82 CD83 CD86 CD8A CD9 CD93 CD96 CD99 CDC20 CDC25A CDC25B CDC25C CDC27
CDC34 CDC42 CDC42BPA CDC42SE2 CDC45 CDC50A CDC6 CDC73 CDCA2 CDCA3 CDCA5 CDCA7L CDCA8 CDCP1 CDH1 CDH11 CDH13 CDH17 CDH2 CDH22 CDH23 CDH3 CDH4 CDH5 CDH6
CDH9 CDK1 CDK10 CDK11B CDK12 CDK14 CDK15 CDK16 CDK19 CDK2 CDK2AP1 CDK3 CDK4 CDK5 CDK5R1 CDK5RAP3 CDK6 CDK7 CDK8 CDK9 CDKL2 CDKN1A CDKN1B CDKN1C CDKN2A
CDKN2B CDKN2C CDKN3 CDO1 CDR2 CDSN CDX2 CEACAM1 CEACAM19 CEACAM3 CEACAM5 CEACAM6 CEACAM7 CEBPA CEBPB CEBPD CELF3 CEMIP CENPF CENPH CENPI CENPU CENPW CEP55 CEP70
CEP72 CEP78 CERS1 CERS2 CERS6 CETN1 CETN2 CFAP20 CFD CFDP1 CFH CFL1 CFLAR CFTR CGA CGB3 CGB5 CGB8 CH25H CHAC1 CHAD CHAF1A CHCHD2 CHD1 CHD1L
CHD4 CHD5 CHD8 CHEK1 CHEK2 CHGA CHGB CHI3L1 CHI3L2 CHKA CHMP4B CHODL CHORDC1 CHP2 CHPT1 CHRDL1 CHRM3 CHRNA3 CHRNA4 CHRNA7 CHST10 CHST11 CHST13 CHST15 CHST3
CHTF18 CHUK CIAPIN1 CIB1 CIB2 CIC CILK1 CIMAP3 CIMIP1 CIP2A CISD1 CISD2 CISH CIT CITED2 CIZ1 CKAP2 CKAP2L CKAP4 CKB CKLF CKS1B CKS2 CLCA1 CLCA2
CLCN3 CLCN4 CLDN1 CLDN11 CLDN12 CLDN16 CLDN17 CLDN18 CLDN2 CLDN3 CLDN4 CLDN5 CLDN6 CLDN7 CLEC10A CLEC17A CLEC1B CLEC2D CLEC3A CLEC3B CLEC4G CLEC4M CLEC5A CLEC7A CLIC1
CLIC3 CLIC4 CLIP1 CLIP4 CLN3 CLOCK CLPTM1L CLSPN CLSTN1 CLU CMA1 CMAS CMIP CMKLR1 CMPK1 CMPK2 CMTM3 CMTM5 CMTM6 CMTM7 CMTM8 CNBP CNDP2 CNKSR3 CNMD
CNN1 CNN2 CNN3 CNNM2 CNOT2 CNOT6 CNOT7 CNP CNPY2 CNR1 CNR2 CNTLN CNTN1 CNTN5 CNTN6 CNTNAP1 COASY COL10A1 COL11A1 COL11A2 COL12A1 COL15A1 COL18A1 COL1A1 COL1A2
COL3A1 COL4A2 COL4A3 COL4A5 COL4A6 COL5A1 COL6A1 COL6A2 COL6A3 COL6A6 COMMD10 COMMD3 COMMD3-BMI1 COMP COMT COP1 COPB2 COPS3 COPS5 COPS6 COPS7A COPS7B CORO1A CORO1C CORT
COTL1 COX5A COX5B COX6B1 COX8A COXFA4 COXFA4L2 CPA4 CPA6 CPB1 CPB2 CPD CPE CPEB1 CPEB2 CPEB4 CPNE1 CPNE3 CPOX CPQ CPSF2 CPSF7 CPT1A CPT1B CPT1C
CPXM2 CR1 CRABP2 CRAMP1 CRAT CRB3 CRCP CREB1 CREB3 CREB3L1 CREBBP CREM CRH CRHBP CRHR1 CRHR2 CRIP1 CRIPTO CRIPTO3 CRISP2 CRISP3 CRISPLD2 CRK CRKL CRLF1
CRLF2 CRLS1 CRMP1 CRNN CRP CRTC1 CRTC2 CRX CRY1 CRY2 CRYAB CRYBG3 CRYGD CRYZ CSDE1 CSE1L CSF1 CSF1R CSF2 CSF3 CSF3R CSGALNACT1 CSH1 CSH2 CSK
CSMD1 CSN2 CSNK1A1 CSNK1D CSNK1G2 CSNK1G3 CSNK2A2 CSPG4 CST1 CST2 CST3 CST5 CST6 CST7 CSTA CSTB CT45A1 CT83 CTAG1A CTAG1B CTBP1 CTBP2 CTCF CTCFL CTH
CTHRC1 CTLA4 CTNNA1 CTNNA3 CTNNAL1 CTNNB1 CTNNBIP1 CTNNBL1 CTNND1 CTNND2 CTPS2 CTR9 CTSB CTSC CTSD CTSH CTSK CTSL CTSO CTSS CTSZ CTTN CTU1 CTU2 CUEDC2
CUL1 CUL3 CUL4A CUL4B CUX1 CX3CL1 CX3CR1 CXADR CXCL1 CXCL10 CXCL11 CXCL12 CXCL13 CXCL14 CXCL16 CXCL17 CXCL2 CXCL3 CXCL5 CXCL6 CXCL8 CXCL9 CXCR1 CXCR2 CXCR3
CXCR4 CXCR5 CXCR6 CXXC4 CYB5A CYB5R3 CYBB CYBRD1 CYC1 CYFIP1 CYLD CYP17A1 CYP19A1 CYP1A1 CYP1A2 CYP1B1 CYP24A1 CYP27A1 CYP27B1 CYP2A6 CYP2B6 CYP2C19 CYP2C8 CYP2D6 CYP2E1
CYP2J2 CYP2R1 CYP2U1 CYP3A4 CYP3A5 CYP4A11 CYP4B1 CYP4F12 CYP4F2 CYP4F3 CYP4V2 CYP4Z1 CYREN CYRIB CYSLTR2 CYTH3 CYTL1 DAAM1 DAB1 DAB2 DAB2IP DACH1 DACH2 DACT1 DACT2
DAG1 DAND5 DAP DAP3 DAPK1 DAPK2 DAPK3 DAXX DBN1 DBNL DBX2 DCAF1 DCAF6 DCBLD2 DCC DCD DCDC2 DCK DCLK1 DCLK3 DCLRE1C DCN DCSTAMP DCT DCTN4
DCTN6 DCUN1D1 DCX DDAH1 DDB2 DDC DDIT3 DDIT4 DDR1 DDR2 DDX1 DDX10 DDX20 DDX21 DDX23 DDX27 DDX39A DDX3X DDX46 DDX49 DDX5 DDX53 DDX56 DDX6 DECR1
DEDD DEF6 DEFA1 DEFA1B DEFB1 DEFB103A DEFB103B DEFB4A DEFB4B DEGS1 DEK DENND2D DENR DEPDC1 DEPDC5 DEPDC7 DEPTOR DERL1 DERL2 DERL3 DES DESI2 DEUP1 DGCR2 DGKZ
DHCR24 DHDDS DHFR DHH DHPS DHRS2 DHRS3 DHRS4 DHRS7 DHX15 DHX32 DHX9 DIAPH1 DIAPH2 DIAPH3 DICER1 DIMT1 DIO3 DIPK2A DIRAS1 DIRAS3 DIXDC1 DKK1 DKK2 DKK3
DKK4 DLC1 DLD DLEC1 DLG5 DLGAP1 DLGAP5 DLK1 DLK2 DLL3 DLL4 DLX2 DLX4 DLX5 DLX6 DMD DMP1 DMTN DNAH8 DNAJA1 DNAJA3 DNAJB1 DNAJB4 DNAJB6 DNAJB7
DNAJC27 DNASE1 DNER DNLZ DNM1L DNM2 DNM3 DNMT1 DNMT3A DNMT3B DNPEP DNTT DOC2A DOCK1 DOCK10 DOCK3 DOCK4 DOCK5 DOCK6 DOT1L DPAGT1 DPEP1 DPEP2 DPH3 DPP4
DPPA4 DPT DPYD DPYSL3 DPYSL4 DRAM2 DRD1 DRD2 DRG1 DRG2 DROSHA DSC1 DSC2 DSC3 DSCC1 DSG1 DSG2 DSG3 DSP DSPP DSTYK DTX3L DUSP1 DUSP10 DUSP2
DUSP3 DUSP4 DUSP5 DUSP6 DUSP7 DUSP9 DVL1 DVL2 DVL3 DYM DYNC1I1 DYNLL1 DYNLRB2 DYRK2 E2F1 E2F2 E2F3 E2F4 E2F5 E2F6 E2F7 E2F8 EBAG9 EBF3 EBI3
ECD ECE1 ECM1 ECRG4 ECT2 EDIL3 EDN1 EDNRA EDNRB EEF1A2 EEF1B2 EEF1D EEF2 EEF2K EFEMP1 EFEMP2 EFHD2 EFNA1 EFNA2 EFNB2 EFS EGF EGFL6 EGFL7 EGFL8
EGFR EGLN1 EGLN3 EGR1 EGR3 EHD1 EHD2 EHF EHHADH EHMT1 EHMT2 EI24 EIF1AX EIF2AK2 EIF2AK3 EIF3A EIF3B EIF3D EIF3E EIF3F EIF3H EIF3I EIF4A1 EIF4A2 EIF4A3
EIF4E EIF4EBP1 EIF4G1 EIF4G2 EIF5A EIF5A2 EIF6 ELAC2 ELANE ELAVL1 ELAVL2 ELAVL3 ELF1 ELF3 ELF5 ELK3 ELL2 ELMO1 ELMO3 ELN ELOC ELOF1 ELOVL3 ELOVL4 ELP1
ELP3 EMC2 EMCN EMD EMILIN1 EML4 EMP1 EMP2 EMP3 EMX2 EN2 ENAH ENC1 ENG ENO1 ENO2 ENOPH1 ENPEP ENPP2 ENTPD1 ENTPD2 ENTPD3 ENTPD5 EP300 EPAS1
EPB41 EPB41L3 EPB41L4B EPB41L5 EPC1 EPCAM EPHA1 EPHA10 EPHA2 EPHA3 EPHA4 EPHA6 EPHA7 EPHA8 EPHB1 EPHB2 EPHB3 EPHB4 EPHB6 EPN3 EPO EPOR EPS15 EPS8 EPSTI1
ERAP2 ERAS ERBB2 ERBB3 ERBB4 ERCC1 ERCC2 ERCC3 ERCC4 ERCC5 ERCC8 EREG ERG ERH ERLEC1 ERN1 ERO1A ERP29 ERRFI1 ERVW-1 ESAM ESCO2 ESM1 ESPL1 ESPN
ESR1 ESR2 ESRP1 ESRP2 ESRRA ESRRB ETFA ETS1 ETS2 ETV1 ETV4 ETV5 ETV6 ETV7 EVL EWSR1 EXO1 EXOC7 EYA1 EYA2 EYA3 EYA4 EZH2 EZR F10
F11R F12 F13A1 F2 F2R F2RL1 F2RL2 F2RL3 F3 F7 F9 FABP1 FABP3 FABP4 FABP5 FABP6 FABP7 FADD FADS1 FADS2 FAF1 FAIM FAIM2 FAM111B FAM20C
FAM3B FAM3C FAM53B FANCC FANCD2 FAP FARP2 FAS FASLG FASN FASTK FAT1 FAT2 FAT4 FBLIM1 FBLN1 FBLN2 FBLN5 FBN1 FBN2 FBP1 FBXL14 FBXL19 FBXL4 FBXL5
FBXO11 FBXO17 FBXO2 FBXO22 FBXO31 FBXO32 FBXO4 FBXO5 FBXO8 FBXW11 FBXW2 FBXW4 FBXW5 FBXW7 FCGR2A FCGR3A FCGR3B FCGRT FCN2 FDCSP FDFT1 FDPS FDXR FEN1 FER
FERMT1 FERMT2 FERMT3 FES FEZF1 FFAR1 FFAR4 FGD1 FGF1 FGF10 FGF11 FGF12 FGF13 FGF17 FGF18 FGF19 FGF2 FGF23 FGF3 FGF4 FGF5 FGF7 FGF8 FGF9 FGFR1
FGFR2 FGFR3 FGFR4 FGFRL1 FGL1 FGL2 FGR FH FHIT FHL1 FHL2 FHL5 FILIP1L FIS1 FKBP14 FKBP4 FKBP5 FKBP9 FKBPL FLI1 FLII FLNA FLNB FLNC FLOT1
FLOT2 FLT1 FLT3 FLT4 FLVCR1 FLYWCH1 FMNL1 FMNL2 FMNL3 FMO5 FMOD FMR1 FN1 FNBP1L FNDC1 FNDC3B FOLH1 FOLR1 FOS FOSB FOSL1 FOSL2 FOXA1 FOXA2 FOXA3
FOXC1 FOXC2 FOXD1 FOXD3 FOXD4 FOXE1 FOXF1 FOXF2 FOXG1 FOXJ1 FOXJ2 FOXK1 FOXK2 FOXL1 FOXL2 FOXM1 FOXN3 FOXO1 FOXO3 FOXO4 FOXO6 FOXP1 FOXP2 FOXP3 FOXQ1
FOXR2 FOXS1 FPR1 FPR2 FRAS1 FRAT1 FRK FRMD5 FRS2 FSCN1 FSD1 FSD1L FSHR FSIP1 FST FSTL1 FSTL5 FTH1 FTL FTO FUBP1 FUCA1 FURIN FUS FUT1
FUT2 FUT3 FUT4 FUT5 FUT7 FUT8 FUT9 FUZ FXR1 FXYD3 FXYD5 FXYD6 FYB1 FYN FZD1 FZD10 FZD2 FZD3 FZD4 FZD5 FZD6 FZD7 FZD8 FZR1 G0S2
G3BP1 G3BP2 G6PD GAB1 GAB2 GABARAPL1 GABPA GABRA3 GABRP GAD1 GADD45A GADD45B GADD45G GADD45GIP1 GADL1 GAGE1 GAGE12B GAGE12C GAGE12D GAGE12E GAGE12F GAGE12G GAGE12I GAGE7 GAL
GAL3ST2 GALC GALNT14 GALNT2 GALNT3 GALNT5 GALNT6 GALNT7 GAP43 GAPDH GARIN1A GAS1 GAS6 GAS7 GASK1B GAST GATA1 GATA2 GATA3 GATA4 GATA5 GATA6 GATAD2B GBP2 GCG
GCK GCLC GCNT1 GCNT2 GCNT3 GCNT7 GDE1 GDF1 GDF15 GDF2 GDI2 GDNF GDPD5 GEM GEMIN2 GEMIN4 GFAP GFER GFI1 GFM1 GFPT1 GFRA1 GFRA3 GGNBP2 GGPS1
GH1 GHR GHRH GHRHR GID8 GINS2 GINS4 GIPC1 GIT1 GIT2 GJA1 GJB1 GJB2 GJB4 GKN1 GKN2 GLB1 GLCE GLDC GLI1 GLI2 GLI3 GLIS3 GLO1 GLRX3
GLS GLS2 GLUD1 GLUL GMDS GMFG GMNN GNA11 GNA12 GNA13 GNA15 GNAI2 GNAI3 GNAQ GNAS GNB3 GNG7 GNL3 GNL3L GNLY GNRH1 GNRH2 GNRHR GOLGA4 GOLGA6A
GOLM1 GOLPH3 GOPC GORASP1 GOT2 GP2 GP6 GPAA1 GPAT3 GPC1 GPC2 GPC3 GPC5 GPC6 GPCPD1 GPER1 GPI GPLD1 GPNMB GPR119 GPR12 GPR132 GPR151 GPR155 GPR160
GPR18 GPR180 GPR183 GPR19 GPR34 GPR37 GPR4 GPR42 GPR55 GPR65 GPR68 GPR78 GPRC5A GPRC5C GPRC5D GPRC6A GPSM2 GPT GPX1 GPX2 GPX3 GPX4 GRAP2 GRB14 GRB2
GRB7 GREB1 GREM1 GRHL1 GRHL2 GRIA3 GRIA4 GRK2 GRK3 GRK5 GRK6 GRM1 GRM2 GRM3 GRM4 GRM5 GRN GRP GRPR GRSF1 GSDMB GSDME GSE1 GSK3B GSN
GSPT1 GSR GSTA1 GSTA4 GSTK1 GSTM1 GSTM3 GSTO1 GSTO2 GSTP1 GSTT1 GSTZ1 GTF2H1 GTF2H2 GTF2H3 GTF2H4 GTF2H5 GTF2I GTF2IRD1 GTPBP4 GTSE1 GUCD1 GUCY2C GUK1 GUSB
GZMA GZMB GZMM H2AX H2AZ1 H3-3A H3-3B H3C1 H3C10 H3C11 H3C12 H3C2 H3C3 H3C4 H3C6 H3C7 H3C8 H4C1 H4C11 H4C12 H4C13 H4C14 H4C15 H4C16 H4C2
H4C3 H4C4 H4C5 H4C6 H4C8 H4C9 HABP2 HACD1 HACE1 HADHB HAL HAMP HAND1 HAO2 HAPLN1 HAS1 HAS2 HAS3 HAVCR2 HAX1 HBB HBEGF HBP1 HCAR1 HCAR2
HCFC1R1 HCG22 HCLS1 HCN1 HCRT HCRTR1 HDAC1 HDAC10 HDAC11 HDAC2 HDAC3 HDAC4 HDAC5 HDAC6 HDAC7 HDAC8 HDAC9 HDGF HDLBP HEATR6 HECTD1 HEG1 HELLS HELZ HEPACAM
HERPUD1 HES1 HES5 HES6 HEXIM1 HEY1 HEY2 HEYL HGF HGFAC HHAT HHLA1 HHLA2 HIC1 HIF1A HIF3A HINT1 HINT2 HIP1 HIPK1 HIPK2 HIPK3 HIVEP1 HIVEP3 HJURP
HK1 HK2 HLA-A HLA-B HLA-C HLA-DOA HLA-DQA1 HLA-DQB1 HLA-DRB1 HLA-DRB3 HLA-E HLA-G HLTF HM13 HMCN1 HMGA1 HMGA2 HMGB1 HMGB2 HMGB3 HMGCS2 HMGN2 HMGN5 HMGXB3 HMMR
HMOX1 HNF1A HNF1B HNF4A HNRNPA1 HNRNPA2B1 HNRNPAB HNRNPC HNRNPDL HNRNPF HNRNPK HNRNPL HNRNPLL HNRNPM HNRNPR HNRNPU HOPX HOXA1 HOXA10 HOXA11 HOXA13 HOXA3 HOXA4 HOXA5 HOXA7
HOXA9 HOXB1 HOXB13 HOXB2 HOXB3 HOXB5 HOXB7 HOXB8 HOXB9 HOXC10 HOXC13 HOXC6 HOXC8 HOXC9 HOXD1 HOXD10 HOXD13 HOXD3 HOXD8 HOXD9 HP HPCA HPD HPGD HPGDS
HPN HPR HPRT1 HPS5 HPSE HPSE2 HRAS HRC HRG HRH2 HRH3 HS6ST1 HSD11B1 HSD17B10 HSD17B6 HSD17B7 HSD3B1 HSF1 HSF2 HSP90AA1 HSP90AB1 HSP90B1 HSPA14 HSPA1A HSPA1B
HSPA2 HSPA4 HSPA5 HSPA8 HSPA9 HSPB1 HSPB2 HSPB3 HSPB6 HSPB8 HSPBP1 HSPD1 HSPE1 HSPG2 HSPH1 HTATIP2 HTR1D HTR3B HTRA1 HTRA3 HTT HUNK HUWE1 HYAL1 HYAL2
HYAL3 HYOU1 IAPP IARS1 IBSP ICAM1 ICAM2 ICAM3 ICAM5 ICMT ICOS ICOSLG ID1 ID2 ID3 ID4 IDH1 IDH2 IDO1 IDUA IER2 IFI16 IFI27 IFI6 IFIH1
IFIT1 IFIT2 IFIT3 IFITM1 IFITM2 IFITM3 IFNA1 IFNA10 IFNA13 IFNA14 IFNA7 IFNAR1 IFNAR2 IFNB1 IFNG IFNL2 IFNL3 IGBP1 IGF1 IGF1R IGF2 IGF2BP1 IGF2BP2 IGF2BP3 IGF2R
IGFBP1 IGFBP2 IGFBP3 IGFBP4 IGFBP5 IGFBP6 IGFBP7 IGSF1 IGSF8 IHH IKBKB IKBKE IKBKG IL10 IL10RA IL11 IL11RA IL12A IL12B IL13 IL13RA1 IL13RA2 IL15 IL15RA IL16
IL17A IL17D IL17F IL17RA IL17RB IL18 IL18BP IL18R1 IL1A IL1B IL1R1 IL1RAPL1 IL1RN IL2 IL20RA IL21 IL21R IL22 IL23A IL23R IL24 IL25 IL27 IL2RA IL2RB
IL2RG IL32 IL33 IL33R IL37 IL4 IL4R IL5 IL6 IL6R IL6ST IL7 IL7R IL9 ILF2 ILF3 ILK IMMP1L IMMP2L IMMT IMP3 IMPACT IMPDH2 INA ING1
ING2 ING4 ING5 INHBA INPP4B INPP5A INPP5D INPP5J INPPL1 INS INSIG2 INSM1 INSR INSRR INTS2 INTS6 INTS8 INVS IPO13 IPO7 IQGAP1 IQGAP2 IQGAP3 IQSEC1 IRAG1
IRAK1 IRF1 IRF2 IRF2BP2 IRF3 IRF4 IRF5 IRF7 IRF8 IRS1 IRS2 IRX1 IRX2 IRX5 ISG15 ISG20 ISL1 ISYNA1 ITCH ITFG1 ITGA1 ITGA11 ITGA2 ITGA2B ITGA3
ITGA4 ITGA5 ITGA6 ITGA7 ITGA9 ITGAE ITGAL ITGAM ITGAV ITGAX ITGB1 ITGB2 ITGB3 ITGB4 ITGB5 ITGB6 ITGB8 ITGBL1 ITIH1 ITIH3 ITIH4 ITIH5 ITK ITLN1 ITPKA
ITPRID2 ITSN1 IVNS1ABP JAG1 JAG2 JAK1 JAK2 JAK3 JAM2 JAM3 JARID2 JAZF1 JDP2 JMJD1C JMJD4 JMJD6 JPT1 JPT2 JUN JUNB JUND KANK1 KANK2 KARS1 KAT2A
KAT2B KAT5 KAT7 KAT8 KATNB1 KAZN KCMF1 KCNA3 KCNH1 KCNH2 KCNJ1 KCNJ6 KCNK2 KCNK9 KCNMA1 KCNN3 KCNN4 KCNQ1 KCTD11 KCTD12 KDM1A KDM2A KDM2B KDM3A KDM4A
KDM4B KDM4C KDM4D KDM5A KDM5B KDM5C KDM5D KDM6A KDM6B KDM8 KDR KEAP1 KHDRBS1 KHSRP KIF11 KIF14 KIF15 KIF18A KIF18B KIF20A KIF20B KIF22 KIF26B KIF2A KIF2C
KIF3A KIF3C KIF4A KIF5B KIFAP3 KIFC1 KIN KIR2DL1 KIR2DL2 KIR2DL3 KIR2DL4 KIR3DL1 KISS1 KISS1R KIT KITLG KL KLB KLF1 KLF10 KLF11 KLF12 KLF13 KLF15 KLF17
KLF2 KLF3 KLF4 KLF5 KLF6 KLF8 KLF9 KLHDC4 KLK1 KLK10 KLK11 KLK13 KLK14 KLK2 KLK3 KLK4 KLK5 KLK6 KLK7 KLK8 KLLN KLRC4-KLRK1 KLRD1 KLRK1 KMT2A
KMT2B KMT2C KMT2D KMT5A KMT5C KNG1 KPNA2 KPNA4 KPNB1 KRAS KRIT1 KRR1 KRT10 KRT13 KRT14 KRT17 KRT18 KRT19 KRT20 KRT5 KRT6A KRT7 KRT77 KRT8 KSR1
L1CAM LACTB LAD1 LAG3 LAMA3 LAMA4 LAMA5 LAMB1 LAMB3 LAMC1 LAMC2 LAMP1 LAMP2 LAMP3 LAMTOR1 LAMTOR5 LAP3 LAPTM4B LAPTM5 LARGE2 LARP4 LARP6 LARP7 LASP1 LAT
LATS1 LATS2 LBR LCN1 LCN2 LCOR LCP1 LDB1 LDHA LDHB LDLR LDLRAD2 LDLRAD3 LDOC1 LECT2 LEF1 LEMD1 LEP LEPR LETM1 LETMD1 LGALS1 LGALS13 LGALS16 LGALS3
LGALS3BP LGALS4 LGALS7 LGALS7B LGALS8 LGALS9 LGALSL LGI1 LGI4 LGMN LGR4 LGR5 LGR6 LHCGR LHPP LHX2 LHX3 LHX6 LIAT1 LIF LIFR LIG4 LILRB1 LILRB2 LIMA1
LIMD2 LIMK1 LIMK2 LIMS1 LIMS2 LIMS3 LIMS4 LIN28A LIN28B LIN7A LIN7C LINC02210-CRHR1 LIPA LIPG LLGL1 LLGL2 LMCD1 LMLN LMNA LMNB1 LMO1 LMO2 LMO3 LMO4 LMX1A
LNPEP LNPK LOC101060233 LOC102724428 LOC102724560 LOC105371045 LONP1 LORICRIN LOX LOXL1 LOXL2 LOXL3 LOXL4 LPA LPAR1 LPAR2 LPAR3 LPAR4 LPAR5 LPCAT1 LPL LPP LPXN LRG1 LRIG1
LRP1 LRP1B LRP5 LRP6 LRPAP1 LRPPRC LRRC15 LRRC26 LRRC3B LRRC59 LRRC8A LRRC8E LRRFIP1 LRRK2 LSAMP LSR LTA LTB4R LTB4R2 LTBP3 LTBR LTF LTK LTO1 LUM
LXN LY6D LY6E LY6K LY75 LY96 LYN LYPD3 LYPD5 LYPLA1 LYPLA2 LYVE1 LZTFL1 LZTS1 LZTS3 MACC1 MACF1 MACROD1 MAD1L1 MAD2L1 MAD2L2 MADD MAEL MAF MAF1
MAGEA1 MAGEA12 MAGEA2 MAGEA2B MAGEA3 MAGEA4 MAGEB6 MAGEC2 MAGEC3 MAGED1 MAGED2 MAGED4 MAGED4B MAGEH1 MAGI1 MAGI2 MAGT1 MAK16 MAL MAL2 MALT1 MAML1 MAML2 MAML3 MAN1A1
